PD186982
Homo sapiens, Probes & Drugs

Targets (4):
- CDK2 (cyclin dependent kinase 2): biochemical pActivity 5.6
- MAPT (microtubule associated protein tau): biochemical pActivity 6.4
- GSK3B (glycogen synthase kinase 3 beta): biochemical pActivity 7.62
- CDK1 (cyclin dependent kinase 1): biochemical pActivity 7.0
